Organism: Caenorhabditis elegans
Source: WormBase anatomy annotations

Genes expressed here (67):
- oig-1 (Immunoglobulin domain-containing protein oig-1): enriched, WBPaper00065841 | uncertain, WBPaper00060815
- trp-2 (Transient receptor ion channel domain-containing protein): WBPaper00054679 | enriched, WBPaper00065841
- ttx-3 (LIM/homeobox protein ttx-3): WBPaper00033076; WBPaper00040986
- glr-4 (GLutamate Receptor family (AMPA)): WBPaper00004567; WBPaper00060815 | enriched, WBPaper00065841
- wrk-1 (Ig-like domain-containing protein): WBPaper00028566; WBPaper00033047 | enriched, WBPaper00061340
- unc-9 (Innexin;Innexin unc-9): WBPaper00034741 | enriched, WBPaper00061340
- goa-1 (Guanine nucleotide-binding protein G(o) subunit alpha): WBPaper00002141
- unc-17 (Vesicular acetylcholine transporter unc-17): WBPaper00049020 | enriched, WBPaper00061340; WBPaper00065841
- gbb-1 (G-protein coupled receptors family 3 profile domain-containing protein;Gamma-aminobutyric acid type B receptor subunit 1): WBPaper00049561
- glc-3 (Ig-like domain-containing protein): WBPaper00060815 | enriched, WBPaper00065841
- odr-2 (Homolog of Odr-2 (Two);Protein quiver;Protein sleepless): WBPaper00004498 | enriched, WBPaper00061340; WBPaper00065841
- lgc-37 (Ligand-Gated ion Channel): WBPaper00050266 | enriched, WBPaper00065841
- grk-2 (G protein-coupled receptor kinase 2): WBPaper00053144
- glr-1 (Glutamate receptor 1): WBPaper00004567; WBPaper00002308; WBPaper00002309; 2 more | enriched, WBPaper00061340; WBPaper00065841
- unc-7 (Innexin;Innexin unc-7): WBPaper00034741 | enriched, WBPaper00061340
- lim-4 (LIM/homeobox protein lim-4): WBPaper00060123 | enriched, WBPaper00061340
- acc-2 (Acetylcholine-gated chloride channel subunit acc-2): uncertain, WBPaper00060815
- gab-1 (Gamma-aminobutyric acid receptor subunit beta): WBPaper00050266 | enriched, WBPaper00065841
- ckr-1 (G-protein coupled receptors family 1 profile domain-containing protein): WBPaper00062141; WBPaper00062494 | enriched, WBPaper00065841
- lgc-58 (Ligand-Gated ion Channel): WBPaper00015370 | enriched, WBPaper00065841
- msi-1 (RNA-binding protein Musashi homolog 1): WBPaper00045009
- flp-22 (SPSAKWMRF-amide 3): WBPaper00024197 | enriched, WBPaper00061340; WBPaper00065841
- exc-7 (RRM domain-containing protein): WBPaper00058767
- hecw-1 (E3 ubiquitin-protein ligase hecw-1): partial, WBPaper00044287
- mab-3 (Protein male abnormal 3): WBPaper00055982
- acr-15 (Acetylcholine receptor subunit alpha-type acr-15): WBPaper00028761
- hlh-16 (BHLH domain-containing protein): WBPaper00039859
- lgc-52 (Ligand-gated ion channel 50): WBPaper00061787 | enriched, WBPaper00061340; WBPaper00065841
- srx-3 (7TM GPCR serpentine receptor class x (Srx) domain-containing protein): WBPaper00053510
- glr-5 (GLutamate Receptor family (AMPA)): WBPaper00004567 | enriched, WBPaper00061340; WBPaper00065841
- unc-29 (Acetylcholine receptor subunit beta-type unc-29): uncertain, WBPaper00042229
- acr-16 (Acetylcholine receptor subunit alpha-type acr-16): WBPaper00028761
- ntr-2 (Nematocin receptor 2): WBPaper00041684 | enriched, WBPaper00065841
- dma-1 (LRRCT domain-containing protein): uncertain, WBPaper00040470
- ndc-80 (Kinetochore protein ndc-80): WBPaper00066835
- lad-2 (Ig-like domain-containing protein;Neuroglian): WBPaper00060815 | enriched, WBPaper00061340; WBPaper00065841
- ngn-1 (Helix-loop-helix protein ngn-1): WBPaper00062169
- ast-1 (Transcription factor ast-1): WBPaper00027206 | enriched, WBPaper00061340; WBPaper00065841
- cho-1 (High-affinity choline transporter 1): WBPaper00049020; WBPaper00060815 | enriched, WBPaper00061340; WBPaper00065841
- ceh-24 (Homeobox protein ceh-24): WBPaper00003015; WBPaper00060815
- acc-1 (Acetylcholine-gated chloride channel subunit acc-1;Ligand-gated ion channel 50): WBPaper00049020 | enriched, WBPaper00061340; WBPaper00065841
- ctbp-1 (C-terminal-binding protein 1): WBPaper00048725 | enriched, WBPaper00061340
- zag-1 (Zinc finger E-box-binding homeobox protein zag-1): WBPaper00055360; WBPaper00060123
- ace-4 (Carboxylic ester hydrolase): WBPaper00049020
- zfh-2 (Zinc Finger and Homeobox;Zinc finger homeobox protein 4;Zinc finger protein): WBPaper00060123 | enriched, WBPaper00061340; WBPaper00065841
- knl-1 (Outer kinetochore KNL1 complex subunit knl-1): WBPaper00066835
- unc-42 (Homeobox protein unc-42): WBPaper00049020; WBPaper00060123; WBPaper00060815; 1 more | enriched, WBPaper00061340; WBPaper00065841
- vab-8 (Kinesin-like protein vab-8): WBPaper00003058
- rig-6 (Contactin rig-6): WBPaper00033047
- ace-3 (Carboxylic ester hydrolase): WBPaper00049020
- rig-1 (neuRonal IGCAM): WBPaper00033047
- egl-4 (cGMP-dependent protein kinase;cGMP-dependent protein kinase egl-4): WBPaper00005621; WBPaper00005774
- ceh-44 (Homeobox protein cut-like ceh-44): WBPaper00060123 | enriched, WBPaper00061340
- spat-3 (E3 ubiquitin-protein ligase RING2 homolog spat-3): WBPaper00064056
- casy-1 (Calsyntenin C-terminal domain-containing protein;Secreted calsyntenin-1): WBPaper00032995 | enriched, WBPaper00061340
- mig-32 (Polycomb group RING finger protein 3 homolog mig-32): WBPaper00064056
- lin-41 (Protein lin-41): WBPaper00061922
- unc-47 (Vesicular GABA transporter): WBPaper00050266
- sax-3 (Protein sax-3): WBPaper00002997; WBPaper00060815 | enriched, WBPaper00061340
- lgc-38 (Gamma-aminobutyric acid receptor subunit beta): WBPaper00050266
- trp-1 (Transient receptor ion channel domain-containing protein;Transient-receptor-potential-like protein): WBPaper00004727; WBPaper00054679 | enriched, WBPaper00065841
- lgc-55 (Ligand-Gated ion Channel): WBPaper00033406
- unc-103 (Cyclic nucleotide-binding domain-containing protein;Potassium voltage-gated channel unc-103): WBPaper00005799
- ceh-30 (Homeobox protein ceh-30): WBPaper00060123 | enriched, WBPaper00061340
- lgc-51 (Ligand-Gated ion Channel): WBPaper00061787
- pxf-1 (Rap guanine nucleotide exchange factor;Rap guanine nucleotide exchange factor 2): WBPaper00024891 | enriched, WBPaper00061340
- add-1 (Adducin-related protein 1;Class II aldolase/adducin N-terminal domain-containing protein): WBPaper00040733

Genes expressed here: WBPaper00060123 (12):
ceh-38, ceh-32, ceh-89, ceh-39, ceh-74, ceh-21, ceh-100, ceh-41, ceh-88, ceh-48, ceh-82, ceh-58

Genes expressed here: WBPaper00060815 (13):
- unc-8 (Degenerin unc-8)
- srv-32 (G-protein coupled receptors family 1 profile domain-containing protein)
- pdf-1 (Pigment dispersing factor homolog pdf-1)
- flp-13 (SPSAVPLIRF-amide)
- C15C8.4 (Alpha-2-macroglobulin RAP C-terminal domain-containing protein)
- dop-6 (G-protein coupled receptors family 1 profile domain-containing protein)
- acr-5 (Acetylcholine receptor subunit alpha-type acr-5)
- ser-2 (G-protein coupled receptors family 1 profile domain-containing protein;Tyramine receptor Ser-2)
- srab-20 (Serpentine Receptor, class AB (Class A-like))
- gpa-11 (Guanine nucleotide-binding protein alpha-11 subunit)
- ocr-2 (Ion transport domain-containing protein)
- flp-12 (FMRF-Like Peptide)
- lgc-57 (Glycine receptor subunit beta-type 4)

Genes expressed here: enriched, WBPaper00061340; WBPaper00065841 (53):
- Y73B6BL.270 (uncharacterized protein)
- F47B10.8 (MARVEL domain-containing protein)
- sol-1 (Suppressor of lurcher protein 1)
- tsp-7 (Tetraspanin)
- F57B1.5 (MARVEL domain-containing protein)
- pkc-2 (Protein kinase C;Protein kinase C-like 2)
- nssp-84 (neuronal small secreted protein)
- cwn-2 (Protein Wnt-2)
- B0198.2 (Transmembrane protein 196)
- cdh-1 (Cadherin domain-containing protein)
- nssp-33 (DUF19 domain-containing protein)
- nlp-9 (Neuropeptide-Like Protein)
- nlp-1 (Neuropeptide-like protein 1)
- F22B5.4 (Mitochondrial cytochrome c oxidase subunit VIa)
- glb-4 (GLOBIN domain-containing protein)
- cutl-26 (ZP domain-containing protein)
- F46C5.4 (uncharacterized protein)
- sem-4 (Spalt-like protein sem-4)
- D1005.6 (Late embryogenesis abundant protein, LEA-14)
- F40A3.4 (Envelope glycoprotein N)
- twk-35 (Potassium channel domain-containing protein)
- R12G8.1 (Phorbol-ester/DAG-type domain-containing protein)
- flp-9 (KPSFVRF-amide 2)
- C31H5.5 (uncharacterized protein)
- twk-37 (Potassium channel domain-containing protein)
- lgc-47 (Ligand-gated ion channel 50)
- W05E10.2 (uncharacterized protein)
- fkh-10 (Fork-head domain-containing protein)
- exp-1 (Gamma-aminobutyric acid receptor exp-1)
- agr-1 (Agrin)
- C23H3.9 (Lactamase_B domain-containing protein;MBL fold metallo-hydrolase;Metallo-beta-lactamase domain-containing protein)
- acr-2 (Acetylcholine receptor subunit beta-type acr-2)
- C15C8.5 (DUF7622 domain-containing protein)
- hot-9 (Homolog of Odr-2 (Two))
- sng-1 (Synaptogyrin homolog 1)
- stg-1 (STarGazin (mammalian calcium channel) homolog)
- twk-48 (Potassium channel domain-containing protein)
- gopc-1 (Golgi-associated PDZ and coiled-coil motif-containing protein)
- gar-2 (G-protein coupled receptors family 1 profile domain-containing protein;Muscarinic acetylcholine receptor gar-2)
- lron-5 (LRRCT domain-containing protein)
- K01F9.2 (uncharacterized protein)
- Y41D4B.24 (G-protein coupled receptors family 1 profile domain-containing protein)
- nssp-40 (Protein quiver)
- lron-13 (eLRR (extracellular Leucine-Rich Repeat) ONly)
- F09B9.5 (SCP domain-containing protein)
- C56G2.4 (uncharacterized protein)
- gln-2 (putative glutamine synthetase)
- W05E10.5 (GATA zinc finger domain-containing protein 14-like)
- nlp-64 (Neuropeptide-Like Protein)
- nanp-1 (Phosphoglycolate phosphatase)
- C50E3.6 (Ig-like domain-containing protein)
- twk-43 (Potassium channel domain-containing protein)
- ptrg-1 (Tyrosine-protein phosphatase 4)

Genes expressed here: enriched, WBPaper00061340 (223):
sbt-1, unc-53, ceh-10, Y32H12A.6, slo-2, W02C12.2, mpz-1, C03A3.1, rgs-6, tag-180, nlg-1, far-1, gpr-158, F52B10.3, apt-9, C10A4.3, ZC487.1, unc-41, unc-80, ZK863.8, crml-1, ric-4, glb-6, nssp-24, F28E10.1,
lron-3, mxl-3, ZK1320.5, pghm-1, Y106G6G.4, ric-19, ccb-2, cank-26, cmd-1, sol-2, C33B4.2, ceh-31, B0228.1, ben-1, F07H5.7, fox-1, cla-1, cmk-1, nrsn-1, acl-11, F16B3.3, lys-4, nlf-1, marc-4, pbo-4,
unc-69, ZK131.11, his-41, F32D8.15, tmem-132, lgc-46, acc-4, che-12, Y17G7B.22, F29A7.4, igcm-4, R04E5.7, rab-3, dgs-1, C04B4.4, glb-18, sto-4, sup-46, ins-6, cal-4, T02E9.5, snn-1, gcy-28, rab-19, unc-14,
F58H1.5, twk-2, atln-2, ercc-1, T10B5.4, egl-21, cest-19, spig-12, W10C4.1, msp-76, Y73F8A.5, C29H12.6, gpc-2, ZK287.1, ZK265.7, gnrr-6, vhp-1, pfn-1, snt-1, ins-17, T14B4.8, nssp-1, ccdc-149, nlp-21, ZK742.6,
madd-4, hmg-11, ida-1, tpan-1, idpp-6, C35C5.10, lelo-3, parg-2, C39F7.1, shn-1, lst-4, Y64G10A.7, ule-2, dhrr-1, paxt-1, pct-1, F39B2.3, ubql-1, Y54G2A.26, rpy-1, cnnm-3, unc-1, F32B4.5, ZK673.11, ape-1,
saeg-1, B0273.115, jnk-1, hil-7, syg-1, F56F10.2, bug-1, unc-38, Y54E10BL.3, F55D10.4, syd-1, C14A11.5, madf-5, W05H12.1, glb-27, F36H1.11, his-37, magu-3, syg-2, Y38H6A.5, iglr-1, unc-13, cdh-9, stg-2, acr-12,
unc-18, unc-115, C17H12.10, neto-1, F59F5.5, glb-2, ugt-50, C16D9.6, ZK849.1, unc-24, jkk-1, tbc-7, ncs-2, kcnl-1, tbc-18, ZK973.9, apa-2, dpsm-1, sad-1, dlc-2, frm-8, ZK673.5, rabi-1, cfz-2, F36H9.7,
K07D4.5, mab-20, cest-26, cah-4, nssp-60, C16E9.2, W08F4.12, pod-1, Y106G6G.2, ssq-1, nca-2, prmn-1, dhs-17, twk-26, unc-10, avr-14, F10E7.9, eat-16, Y97E10C.1, calf-1, F54E4.3, Y34D9A.8, ZK721.3, F46B6.2, Y5H2B.3,
H01G02.3, lin-2, F15G9.1, R05C11.4, max-1, mfsd-6, cysl-1, frm-3, efn-2, Y43B11AL.1, lge-1, Y32H12A.7, slc-17.1, C01H6.3, Y57G11C.22, Y71G12B.18, mod-1, K10C9.1, his-35, snpn-1, nmtn-1, flp-5, nrx-1

Genes expressed here: enriched, WBPaper00065841 (125):
- acr-18 (AcetylCholine Receptor)
- acs-20 (long-chain-fatty-acid--CoA ligase)
- B0361.4 (globin)
- C02D5.2 (GILT-like protein C02D5.2)
- C15C8.7 (uncharacterized protein)
- C17G10.7 (uncharacterized protein)
- C34F6.5 (NR LBD domain-containing protein)
- C38C3.6 (Transmembrane gamma-carboxyglutamic acid protein 1;uncharacterized protein)
- C50C3.5 (putative calcium-binding protein C50C3.5)
- C54E4.1 (uncharacterized protein)
- cah-5 (Putative carbonic anhydrase 5)
- cblc-1 (MMACHC-like protein)
- cha-1 (Choline O-acetyltransferase)
- ckr-2 (G-protein coupled receptors family 1 profile domain-containing protein)
- cpna-1 (Copine family protein 1)
- cpna-5 (Copine family protein 5)
- csp-2 (Putative inactive caspase subunit p14)
- dmsr-2 (G-protein coupled receptors family 1 profile domain-containing protein)
- dmsr-7 (G-protein coupled receptors family 1 profile domain-containing protein)
- dmsr-8 (G-protein coupled receptors family 1 profile domain-containing protein)
- dop-1 (Dopamine receptor 1)
- elo-8 (Elongation of very long chain fatty acids protein;Very-long-chain 3-oxoacyl-CoA synthase)
- F08G5.3 (BMERB domain-containing protein;Mnd1 domain-containing protein)
- F19C6.3 (VWFC domain-containing protein)
- F36D4.4 (G-protein coupled receptors family 1 profile domain-containing protein)
- F36G3.3 (LITAF domain-containing protein)
- F42G4.5 (NR LBD domain-containing protein)
- F46C5.7 (uncharacterized protein)
- F48G7.12 (CHK domain-containing protein;CHK kinase-like domain-containing protein)
- fbxa-125 (DUF38 domain-containing protein)
- flp-7 (TPMQRSSMVRF-amide 2)
- frpr-14 (G-protein coupled receptors family 1 profile domain-containing protein)
- frpr-9 (G-protein coupled receptors family 1 profile domain-containing protein)
- gbb-2 (Gamma-aminobutyric acid type B receptor subunit 2)
- glb-29 (Globin domain-containing protein)
- H10D18.6 (pseudo)
- H35B03.1 (START domain-containing protein)
- him-6 (RecQ-like DNA helicase blm-1)
- hot-7 (Homolog of Odr-2 (Two))
- hum-8 (Myosin motor domain-containing protein)
- ilys-4 (lysozyme)
- inx-21 (Innexin)
- inx-22 (Innexin)
- K06A4.2 (uncharacterized protein)
- K09E9.4 (NET domain-containing protein)
- kcnl-2 (Calmodulin-binding domain-containing protein)
- kvs-2 (BTB domain-containing protein)
- kvs-3 (BTB domain-containing protein)
- lgc-40 (Ligand-Gated ion Channel)
- lin-18 (Inactive tyrosine-protein kinase RYK)
- lron-11 (eLRR (extracellular Leucine-Rich Repeat) ONly)
- M02E1.4 (uncharacterized protein)
- maf-1 (Neural retina-specific leucine zipper protein)
- mgl-1 (G-protein coupled receptors family 3 profile domain-containing protein;putative metabotropic glutamate receptor mgl-1)
- mgl-2 (G-protein coupled receptors family 3 profile domain-containing protein)
- ncs-5 (EF-hand domain-containing protein)
- nep-2 (Neprilysin-2)
- nhr-11 (NR LBD domain-containing protein;Nuclear hormone receptor family member nhr-11)
- nlp-11 (Neuropeptide-like peptide 11)
- nlp-41 (Neuropeptide-Like Protein)
- nlp-99 (Neuropeptide-Like Protein)
- nlr-1 (Neurexin like receptor 1)
- nmur-1 (G-protein coupled receptors family 1 profile domain-containing protein)
- npr-16 (G-protein coupled receptors family 1 profile domain-containing protein)
- npr-21 (G-protein coupled receptors family 1 profile domain-containing protein)
- npr-25 (G-protein coupled receptors family 1 profile domain-containing protein)
- npr-32 (G-protein coupled receptors family 1 profile domain-containing protein)
- npr-40 (G-protein coupled receptors family 1 profile domain-containing protein)
- nssp-11 (UPAR/Ly6 domain-containing protein)
- nssp-15 (uncharacterized protein)
- nssp-19 (Neuropeptide-Like Protein)
- nssp-64 (neuronal small secreted protein)
- nssp-82 (Neuropeptide-Like Protein)
- oig-4 (Immunoglobulin domain-containing protein oig-4)
- pde-1 (Phosphodiesterase;putative 3',5'-cyclic phosphodiesterase pde-1)
- prx-1 (Peroxisomal ATPase PEX1)
- pyk-2 (Pyruvate kinase)
- qui-1 (Protein qui-1)
- ser-4 (G-protein coupled receptors family 1 profile domain-containing protein)
- ser-6 (G-protein coupled receptors family 1 profile domain-containing protein)
- shl-1 (BTB domain-containing protein)
- sru-26 (Serpentine Receptor, class U;Serpentine receptor class U-26)
- sto-5 (Band 7 domain-containing protein)
- sto-6 (Band 7 domain-containing protein)
- sul-3 (Sulfatase N-terminal domain-containing protein)
- sup-9 (Two pore potassium channel protein sup-9)
- T12D8.9 (Protein PFC0760c-like)
- T19C4.10 (pseudo)
- T19C4.5 (GLOBIN domain-containing protein)
- T19D7.7 (Lipase_GDSL domain-containing protein)
- T21C9.11 (DUF4149 domain-containing protein)
- T25B6.4 (NR LBD domain-containing protein)
- tbc-8 (Rab GTPase-activating protein tbc-8)
- tni-1 (Troponin I 1)
- try-4 (Peptidase S1 domain-containing protein)
- tsp-20 (Tetraspanin)
- ttbk-7 (Protein kinase domain-containing protein)
- unc-75 (RRM domain-containing protein)
- upp-1 (Uridine and thymidine phosphorylase)
- Y102E9.6 (SEA domain-containing protein)
- Y18H1A.18 (Ovule protein)
- Y37H9A.2 (pseudo)
- Y38A10A.2 (uncharacterized protein)
- Y38H8A.1 (Glycoprotein)
- Y41C4A.17 (ncRNA)
- Y47D3A.34 (AcidPPc domain-containing protein)
- Y47G6A.25 (uncharacterized protein)
- Y50D4B.2 (Saccharopine dehydrogenase-like C-terminal domain-containing protein;Sacchrp_dh_NADP domain-containing protein)
- Y52B11A.4 (GTP-binding protein GEM)
- Y53F4B.12 (Amino acid permease/ SLC12A domain-containing protein)
- Y70D2A.5 (ncRNA)
- Y73B3A.17 (pseudo)
- Y73B3A.2 (pseudo)
- Y73B6BL.14 (DNA ligase ATP-dependent N-terminal domain-containing protein)
- Y73B6BL.288 (RRM domain-containing protein)
- Y76B12C.9 (NUP50 domain-containing protein)
- Y9C12A.1 (Tumor protein p53-inducible protein 11)
- zig-8 (Zwei Ig domain protein zig-8)
- ZK1307.7 (G-protein coupled receptors family 1 profile domain-containing protein)
- ZK622.5 (Cadherin domain-containing protein)
- ZK792.4 (ANK_REP_REGION domain-containing protein)
- ZK813.4 (PARP catalytic domain-containing protein)
- ZK816.1 (DUF3301 domain-containing protein)
- zmp-6 (Peptidase metallopeptidase domain-containing protein)
- zyx-1 (Zyxin)

Structure: SMDDR
Ring motor neuron/interneuron, has a posteriorly direct ed process that runs sublaterally
Identifier: WBbt:0004971
Parent terms: is a SMD; is a head neuron; is a embryonic cell; part of ventral ganglion (ant)
